GO term: structural constituent of chromatin
Species: Dictyostelium discoideum
Database: Gene Ontology annotations
Description: The action of a molecule that contributes to the structural integrity of chromatin.
Identifier: GO:0030527
Parent terms: is a structural molecule activity
Aspect: molecular function
Evidence codes: IBA biological aspect of ancestor; IDA direct assay; IEA electronic annotation; IMP mutant phenotype

Genes annotated directly (9):
- H4a (histone H4): enables, IDA PMID:33947439; IEA; IBA
- DDB_G0289429 (hypothetical protein): enables, IMP PMID:22090348; IBA
- H4b (histone H4): enables, IDA PMID:33947439; IEA; IBA
- H2AX (histone H2A): enables, IDA PMID:33947439; IEA; IBA
- H3v2 (histone H3 domain-containing protein): enables, IBA
- H1 (calmodulin-binding protein): enables, IEA
- H2Bv2 (histone H2B domain-containing protein): enables, IBA
- H3b (histone H3): enables, IDA PMID:35027540; IEA; IBA
- H3a (histone H3): enables, IDA PMID:20188556; IEA; IBA

Genes annotated directly: enables, IEA; IBA (9):
DDB_G0278587, H2Av1, H2Av2, H2Av3, H2AZ, H2Bv1, H2Bv3, H3c, H3v1
